Organism: Homo sapiens
Source: Harmonizome dataset Reactome Pathways 2014
Set type: pathway

Genes (190):
AKT1, AKT2, AMER1, APC, ASH2L, AXIN1, AXIN2, BCL9, BCL9L, BTRC, CAV1, CBY1, CCDC88C, CDC73, CHD8, CREBBP, CSNK1A1, CSNK1E, CSNK1G2, CSNK2A1, CSNK2A2, CSNK2B, CTBP1, CTNNB1, CTNNBIP1,
CUL3, CXXC4, DACT1, DKK1, DKK2, DKK4, DVL1, DVL2, DVL3, EP300, FRAT1, FRAT2, FZD1, FZD2, FZD4, FZD5, FZD6, FZD8, GSK3B, H2AB1, H2AC14, H2AC18, H2AC20, H2AC4, H2AC6,
H2AC7, H2AX, H2AZ1, H2BC1, H2BC11, H2BC12, H2BC12L, H2BC13, H2BC14, H2BC15, H2BC17, H2BC21, H2BC26, H2BC3, H2BC4, H2BC5, H2BC9, H3-3A, H3-4, H3C1, H3C15, H4C1, HDAC1, HECW1, KAT5,
KLHL12, KMT2D, KREMEN1, KREMEN2, LEF1, LEO1, LGR4, LGR5, LGR6, LRP5, LRP6, MEN1, MYC, PIP5K1B, PPP2CA, PPP2CB, PPP2R1A, PPP2R1B, PPP2R5A, PPP2R5B, PPP2R5C, PPP2R5D, PPP2R5E, PSMA1, PSMA2,
PSMA3, PSMA4, PSMA5, PSMA6, PSMA7, PSMA8, PSMB1, PSMB10, PSMB11, PSMB2, PSMB3, PSMB4, PSMB5, PSMB6, PSMB7, PSMB8, PSMB9, PSMC1, PSMC2, PSMC3, PSMC4, PSMC5, PSMC6, PSMD1, PSMD10,
PSMD11, PSMD12, PSMD13, PSMD14, PSMD2, PSMD3, PSMD4, PSMD5, PSMD6, PSMD7, PSMD8, PSMD9, PSME1, PSME2, PSME3, PSME4, PSMF1, PYGO1, PYGO2, RBBP5, RBX1, RNF146, RNF43, RPS27A, RSPO1,
RSPO2, RSPO3, RSPO4, RUVBL1, RYK, SFRP1, SFRP2, SMARCA4, SMURF2, SOST, TCF4, TCF7, TCF7L1, TCF7L2, TERT, TLE1, TLE2, TLE3, TLE4, TNKS, TNKS2, TRRAP, UBA52, UBB, UBC,
USP34, USP8, WIF1, WNT1, WNT3, WNT3A, WNT4, WNT5A, WNT8A, WNT8B, WNT9A, XIAP, XPO1, YWHAZ, ZNRF3

Gene list: RNF mutants show enhanced WNT signaling and proliferation
Link: http://www.reactome.org/PathwayBrowser/#/R-HSA-5340588
